Organism: Mus musculus
Source: miEAA, KEGG mature

microRNAs (335):
mmu-miR-467b-5p, mmu-miR-377-3p, mmu-let-7c-5p, mmu-miR-369-3p, mmu-miR-328-3p, mmu-miR-3085-3p, mmu-miR-190a-5p, mmu-miR-3064-5p, mmu-miR-1907, mmu-miR-760-5p, mmu-miR-1967, mmu-miR-200a-3p, mmu-miR-672-3p, mmu-miR-3113-5p, mmu-miR-344e-3p, mmu-miR-130b-3p, mmu-miR-466c-3p, mmu-miR-3068-5p, mmu-miR-709, mmu-miR-339-5p, mmu-miR-292a-5p, mmu-miR-362-3p, mmu-miR-30e-5p, mmu-miR-216a-5p, mmu-miR-10b-5p,
mmu-miR-16-5p, mmu-miR-185-5p, mmu-miR-384-3p, mmu-miR-466p-5p, mmu-miR-204-5p, mmu-miR-804, mmu-miR-129-1-3p, mmu-miR-7a-1-3p, mmu-miR-466a-5p, mmu-miR-764-5p, mmu-miR-703, mmu-miR-194-5p, mmu-miR-96-3p, mmu-miR-935, mmu-miR-1983, mmu-miR-15b-5p, mmu-miR-24-3p, mmu-miR-182-5p, mmu-miR-5135, mmu-miR-541-5p, mmu-miR-205-5p, mmu-miR-34b-5p, mmu-miR-184-3p, mmu-miR-297c-5p, mmu-miR-297b-3p,
mmu-miR-182-3p, mmu-miR-122-5p, mmu-miR-329-3p, mmu-miR-142a-3p, mmu-miR-105, mmu-miR-125a-5p, mmu-miR-351-5p, mmu-miR-878-5p, mmu-miR-1941-3p, mmu-miR-381-3p, mmu-miR-3470a, mmu-miR-675-3p, mmu-miR-466l-5p, mmu-miR-1195, mmu-miR-214-3p, mmu-miR-466n-3p, mmu-miR-378a-3p, mmu-miR-742-3p, mmu-miR-452-3p, mmu-miR-466i-5p, mmu-miR-694, mmu-miR-132-3p, mmu-miR-30b-3p, mmu-miR-1898, mmu-miR-374b-5p,
mmu-miR-143-3p, mmu-miR-410-3p, mmu-miR-195a-5p, mmu-miR-669k-3p, mmu-miR-302a-3p, mmu-miR-669f-3p, mmu-miR-154-5p, mmu-let-7e-5p, mmu-miR-324-3p, mmu-miR-140-5p, mmu-miR-501-3p, mmu-miR-92a-2-5p, mmu-miR-1197-3p, mmu-miR-3075-5p, mmu-let-7b-5p, mmu-miR-466i-3p, mmu-miR-1839-5p, mmu-miR-133a-3p, mmu-miR-692, mmu-miR-199a-3p, mmu-miR-125b-5p, mmu-miR-1187, mmu-miR-106a-5p, mmu-miR-196a-5p, mmu-miR-669m-3p,
mmu-miR-425-5p, mmu-miR-466e-3p, mmu-miR-693-5p, mmu-miR-3108-5p, mmu-miR-208a-5p, mmu-miR-876-5p, mmu-miR-466d-5p, mmu-miR-5114, mmu-miR-290a-5p, mmu-miR-146b-5p, mmu-miR-181d-5p, mmu-miR-467f, mmu-miR-30c-5p, mmu-miR-3077-3p, mmu-miR-1894-5p, mmu-miR-1a-3p, mmu-miR-3475-3p, mmu-miR-455-3p, mmu-miR-344f-3p, mmu-miR-340-5p, mmu-miR-343, mmu-miR-669a-3-3p, mmu-miR-1192, mmu-miR-206-3p, mmu-miR-99b-5p,
mmu-miR-3099-3p, mmu-miR-423-3p, mmu-miR-500-3p, mmu-miR-207, mmu-let-7i-5p, mmu-miR-2183, mmu-miR-1961, mmu-miR-3966, mmu-miR-149-5p, mmu-miR-196b-5p, mmu-miR-135a-5p, mmu-miR-3572-3p, mmu-miR-497a-5p, mmu-miR-499-5p, mmu-miR-878-3p, mmu-miR-155-5p, mmu-miR-298-5p, mmu-miR-665-3p, mmu-miR-3095-5p, mmu-miR-706, mmu-miR-294-3p, mmu-miR-680, mmu-miR-384-5p, mmu-miR-669i, mmu-miR-101a-3p,
mmu-miR-3106-5p, mmu-miR-712-5p, mmu-miR-1193-5p, mmu-miR-124-3p, mmu-miR-107-3p, mmu-miR-1981-5p, mmu-let-7g-5p, mmu-miR-15a-5p, mmu-miR-19a-3p, mmu-miR-3470b, mmu-miR-301b-3p, mmu-miR-1897-3p, mmu-miR-216b-5p, mmu-miR-130a-3p, mmu-miR-29c-3p, mmu-miR-344d-3p, mmu-miR-3087-3p, mmu-miR-146a-5p, mmu-miR-143-5p, mmu-miR-7a-2-3p, mmu-let-7d-5p, mmu-miR-466p-3p, mmu-miR-5133, mmu-miR-466b-3p, mmu-miR-23b-3p,
mmu-miR-302b-3p, mmu-miR-139-5p, mmu-miR-203-3p, mmu-miR-379-5p, mmu-miR-297a-5p, mmu-miR-873a-5p, mmu-miR-98-5p, mmu-miR-1b-5p, mmu-miR-188-5p, mmu-miR-539-3p, mmu-miR-1199-5p, mmu-miR-434-3p, mmu-miR-466a-3p, mmu-miR-741-3p, mmu-miR-23a-3p, mmu-miR-669a-3p, mmu-miR-511-3p, mmu-miR-544-5p, mmu-miR-335-3p, mmu-miR-3110-5p, mmu-miR-337-3p, mmu-miR-466k, mmu-miR-3089-5p, mmu-miR-103-3p, mmu-miR-463-3p,
mmu-miR-30a-5p, mmu-miR-669o-3p, mmu-miR-3082-5p, mmu-miR-5127, mmu-miR-883b-3p, mmu-miR-697, mmu-miR-331-5p, mmu-miR-212-3p, mmu-miR-466o-3p, mmu-miR-3473c, mmu-miR-673-5p, mmu-miR-211-5p, mmu-miR-23a-5p, mmu-miR-467g, mmu-miR-181b-5p, mmu-miR-5116, mmu-miR-3970, mmu-miR-129-5p, mmu-miR-466e-5p, mmu-miR-5119, mmu-miR-666-3p, mmu-miR-27a-3p, mmu-miR-466q, mmu-miR-295-3p, mmu-miR-3058-5p,
mmu-miR-3473a, mmu-miR-3065-5p, mmu-miR-3079-5p, mmu-miR-344f-5p, mmu-miR-342-5p, mmu-miR-148b-3p, mmu-miR-188-3p, mmu-miR-451a, mmu-miR-669j, mmu-miR-148a-3p, mmu-miR-5128, mmu-miR-466d-3p, mmu-miR-26b-5p, mmu-miR-654-3p, mmu-miR-489-3p, mmu-miR-503-5p, mmu-miR-511-5p, mmu-miR-9-5p, mmu-miR-376c-3p, mmu-miR-504-5p, mmu-miR-410-5p, mmu-miR-223-3p, mmu-miR-3059-5p, mmu-miR-344-3p, mmu-miR-136-5p,
mmu-miR-29a-3p, mmu-miR-3471, mmu-miR-883a-3p, mmu-miR-221-3p, mmu-miR-31-5p, mmu-miR-26a-5p, mmu-miR-466m-3p, mmu-miR-761, mmu-miR-681, mmu-miR-546, mmu-miR-145a-5p, mmu-miR-30b-5p, mmu-miR-690, mmu-miR-338-5p, mmu-miR-5125, mmu-miR-302d-3p, mmu-miR-466h-3p, mmu-miR-20a-5p, mmu-miR-29b-1-5p, mmu-miR-181c-5p, mmu-miR-126a-3p, mmu-miR-1198-5p, mmu-miR-664-3p, mmu-miR-200b-3p, mmu-miR-412-3p,
mmu-miR-758-3p, mmu-miR-362-5p, mmu-miR-1958, mmu-miR-1954, mmu-miR-1971, mmu-miR-669e-5p, mmu-miR-466l-3p, mmu-miR-202-3p, mmu-miR-291a-3p, mmu-miR-21a-3p, mmu-miR-126a-5p, mmu-miR-297b-5p, mmu-miR-19b-3p, mmu-miR-128-3p, mmu-miR-291b-3p, mmu-miR-186-5p, mmu-miR-7b-5p, mmu-miR-1224-5p, mmu-miR-1896, mmu-miR-296-3p, mmu-miR-183-5p, mmu-miR-5101, mmu-miR-142a-5p, mmu-miR-134-5p, mmu-miR-669h-3p,
mmu-miR-1906, mmu-miR-129-2-3p, mmu-miR-669b-5p, mmu-miR-17-5p, mmu-miR-322-5p, mmu-miR-29b-3p, mmu-let-7a-5p, mmu-miR-882, mmu-miR-466f-3p, mmu-let-7f-5p, mmu-miR-874-3p, mmu-miR-448-3p, mmu-miR-203-5p, mmu-miR-3072-3p, mmu-miR-1938, mmu-miR-10a-5p, mmu-miR-669c-3p, mmu-miR-152-3p, mmu-miR-582-5p, mmu-miR-667-3p, mmu-miR-181a-5p, mmu-miR-101c, mmu-miR-30d-5p, mmu-miR-3064-3p, mmu-miR-150-5p,
mmu-miR-345-3p, mmu-miR-1955-3p, mmu-miR-224-5p, mmu-miR-323-3p, mmu-miR-27b-3p, mmu-miR-153-3p, mmu-miR-370-3p, mmu-miR-217-5p, mmu-miR-495-3p, mmu-miR-301a-3p

microRNA set: Alzheimer disease
